# SOHLH1 (spermatogenesis and oogenesis specific basic helix-loop-helix 1)

Organism: Homo sapiens
Source: ChEA3 tissue library, liver
Content: genes co-expressed with the factor in samples of this tissue

Co-expressed genes (300):
ANHX, RP11-393I23.3, TACR3, OR7E5P, HMGN1P17, KRTAP3-1, MRGPRX4, WFS1, RP1-72E17.2, KRT37, LCE2C, RP11-241F15.9, DDX27, HES5, CELA3A, CRLF1, SFN, CABP7, SAPCD2, NGB, ESYT3, IGFL1, KRTAP9-8, SPRR1A, MT4,
RP11-895M11.2, LRRC15, C6orf15, KRTAP9-3, MUCL3, SCGB1D1, TMPRSS13, KRTAP4-3, CLIC4P2, LARGE2, SPNS2, KLK12, ZBED10P, OTOS, SPRR4, ATP2C2, TMEM59L, ITGA6, ST14, PADI6, TNNT2, ZP3, SPHK1, ARB2BP, GPHA2,
PAX7, MUC20, KRTAP9-9, CTD-2105E13.6, MGAT5, LRRC61, RP11-465B22.3, KLK14, PRSS22, STMN3, CTC-518B2.8, GRPEL2P1, LRWD1, COL9A3, NALF2, MAPK13, DHRS2, OBP2A, LFNG, B3GNT3, ANXA11, RASAL1, CRHR1, CYSRT1, KRTAP9-4,
KLK5, TPRN, RP11-492M19.3, AIFM2, SLC60A1, PSMB5, GRB7, BCL2L1, WDR46, BPIFB6, PRSS29P, SLC12A7, WNT9A, PEDS1, VGF, SRY, PHB1P4, RP11-146E13.5, MAMSTR, SECTM1, LAMB3, AC090774.2, KLK9, SMYD5, TUBB8P11,
SFTPA2, KREMEN2, PRPF6, AL022345.7, KB-1125A3.14, ATIC, SPTSSB, RNF39, SH2D5, RP11-241F15.7, ZP1, TFAMP1, SLC28A3, KRTAP9-2, ATP6V1C2, POU4F1, ARHGEF4, RP11-706C16.13, NECTIN1, PTHLH, ANKRD65, UBE2H, SNX18P27, AP000351.13, IL2RA,
TMPRSS11E, FGFBP1, SNX18P3, PGLYRP3, CIMIP1, RP11-757O6.6, IL17B, STK32C, QSOX1, RP11-1023L17.2, EEIG1, NRARP, CTRB1, AC018865.11, RP11-1281K21.1, PRMT5, MUC20P1, LTB, JAG2, RPS12, ETV4, ATP13A2, NPAS1, DRC10, SOX2,
PFDN4, PSMA6, TOMM34, FBL, AL357140.1, SLURP1, SCN5A, DNAJC7, CHST3, NGDN, FTH1, AC018463.5, NME1, SEC23B, MRGBP, RSL24D1P6, PRSS2, SPEF1, RPL12P25, IPO4, LCE1B, RP4-595K12.2, BMP4, S100A2, CSF1,
DUSP4, RPS17, DMBX1, IL12A, MUC4, RP1-186E20.1, RP11-496I2.5, CFAP100, CDK5RAP1, ADAM15, PAF1, NHSL3, RP11-530A18.1, ADGRG1, SRM, MPHOSPH10, CTRL, PPIL1, LHFPL7, PES1, MZT1P2, TGFB3, RP11-157L3.10, NEDD8, TCF3,
LYRM4, HSP90AB1, RCOR2, GALR2, DMPK, SSB, CTD-2258A20.3, MACC1, EIF5B, RP11-811I15.1, NUDC, CTNNBL1, COX7BP1, ANKRD2, KRTAP9-7, CRCT1, NOL7, PLAU, EPOP, RNF225, CYP2W1, AC006262.11, FERMT1, KRTAP1-3, RPS27A,
MESD, KRTAP1-5, HLA-B, PRMT1, MTCO2P9, AC069513.1, SLC67A2, EVPL, RP11-536C10.19, PRSS38, RP11-168A11.4, GID8, CAMK2N1, TRPV3, RP11-807E13.3, BAIAP2L1, TTC29, FTSJ3, BMP8B, RP11-1223D19.6, FAR2P2, THBS4, HLA-A, TGIF2, IL23A,
LCE6A, DLK2, RPL23AP21, BMP8A, AC006548.19, DNAJC5, CTC-448F2.6, CCDC86, PTRH2, SNRPB, CA7, VDR, NELFCD, TTC9, BYSL, RPS3AP26, RPL27, SNX18P12, EEF1E1P1, REPIN1, MAGEA5P, DEFB103A, CCT7, MRPL52, MYH16,
MAGEA4, SLC22A31, UTP18, CUZD1, RPTN, CACNA2D4, RPL9P8, USP9YP13, BCL9L, CT45A6, SAE1, IFNL3, AC027612.6, UXS1, GNL2, OXA1L, RP11-864N7.2, PRR35, CHMP4B, ID3, LRTM2, ADAM11, OR9N1P, SCFD1, C20orf204
